PMC5088510 F3
Homo sapiens, Enrichr library PFOCR Pathways 2023

Study: PMC5088510
Set type: genes read from a pathway figure of a published paper
Resource: https://pfocr.wikipathways.org/

Genes (9):
- AR (androgen receptor)
- BCL2 (BCL2 apoptosis regulator)
- CDK2 (cyclin dependent kinase 2)
- GRB2 (growth factor receptor bound protein 2)
- MDM2 (MDM2 proto-oncogene)
- MTOR (mechanistic target of rapamycin kinase)
- PDK1 (pyruvate dehydrogenase kinase 1)
- PTEN (phosphatase and tensin homolog)
- SRD5A2 (steroid 5 alpha-reductase 2)
